# MP_ABNORMAL_NEOCORTEX_SIZE

Organism: Mus musculus
Source: MSigDB 2026.2.Mm, Mammalian Phenotype Ontology

deviation from the average range of neocortex size compared to normal

Members (16):
- Arhgap11a (Rho GTPase activating protein 11A)
- Arfgef1 (ARF guanine nucleotide exchange factor 1)
- Nr2f1 (nuclear receptor subfamily 2, group F, member 1)
- Pantr2 (POU domain, class 3, transcription factor 3 adjacent noncoding transcript 2)
- Wdr62 (WD repeat domain 62)
- Elp2 (elongator acetyltransferase complex subunit 2)
- Pqbp1 (polyglutamine binding protein 1)
- Htt (huntingtin)
- Spock3 (sparc/osteonectin, cwcv and kazal-like domains proteoglycan 3)
- Ncaph2 (non-SMC condensin II complex, subunit H2)
- Magoh (mago homolog, exon junction complex core component)
- Nfix (nuclear factor I/X)
- Cep135 (centrosomal protein 135)
- Dlg3 (discs large MAGUK scaffold protein 3)
- Wdfy3 (WD repeat and FYVE domain containing 3)
- Slc1a4 (solute carrier family 1 (glutamate/neutral amino acid transporter), member 4)

Exact source: MP:0020066
